MAP2K1 (mitogen-activated protein kinase kinase 1)
Homo sapiens, PTMsigDB

Category: kinase substrate sites from in vitro kinase-to-phosphosite screens

Substrates and sites (22):
- ARGLU1 (arginine and glutamate rich 1): S76
- KHDRBS1 (KH RNA binding domain containing, signal transduction associated 1): S29
- GTF2F1 (general transcription factor IIF subunit 1): T389
- TPD52L2 (TPD52 like 2): S21
- DCP1A (decapping mRNA 1A): S487
- WDR44 (WD repeat domain 44): S561
- FADD (Fas associated via death domain): S194
- MAP3K2 (mitogen-activated protein kinase kinase kinase 2): S164
- ZRANB2 (zinc finger RANBP2-type containing 2): S307; S310; S305
- SRRM2 (serine/arginine repetitive matrix 2): S1648; S2398
- CPS1 (carbamoyl-phosphate synthase 1): S835
- MAP2K2 (mitogen-activated protein kinase kinase 2): S222; S226
- WAC (WW domain containing adaptor with coiled-coil): S422
- LIMCH1 (LIM and calponin homology domains 1): T56
- TRAFD1 (TRAF-type zinc finger domain containing 1): S327
- EIF4B (eukaryotic translation initiation factor 4B): T205
- INF2 (inverted formin 2): S1204
- FIP1L1 (factor interacting with PAPOLA and CPSF1): T420
- PRP4K (pre-mRNA processing factor kinase PRP4K): S580
- GIGYF2 (GRB10 interacting GYF protein 2): T382
- CHERP (calcium homeostasis endoplasmic reticulum protein): S815
- FOXK1 (forkhead box K1): S445
